# divalent metal ion transport (GO:0070838)

Organism: Danio rerio
Source: FishEnrichr library GO Biological Process 2018
Set type: genes annotated to a Gene Ontology biological process

Genes (50):
slc39a1, slc30a9, slc39a6, tusc3, slc8a1a, slc8a4a, slc30a5, cacna1db, nipal4, slc30a8, slc8a3, cacna1sa, selenok, psen2, magt1, slc30a4, cacna1ba, cacna1fb, slc39a4, cacna1aa, nipa2, si:ch73-193i22, cax1, cacna1c, mrs2,
ramp2, slc39a3, slc30a2, slc30a7, slc39a11, nipa1, zgc:101583, slc30a6, cacna1da, ramp1, slc39a9, nipal3, cacna1bb, slc39a13, slc30a1a, p2rx4a, cacna1fa, cacna1sb, trpm7, slc39a8, slc39a7, slc39a14, cacna1eb, slc39a10, cacna1ab
